microRNA set: NONMMUG043763
Species: Mus musculus
Database: miEAA, NPInter mature

microRNAs (1):
mmu-miR-144-3p
